Compound: Estradiol 3,17-O,O-bis-sulfamate
Species: Homo sapiens
Database: Probes & Drugs

Targets (4):
- CA1 (carbonic anhydrase 1): biochemical pActivity 8.22
- CA2 (carbonic anhydrase 2): biochemical pActivity 8.3
- CA9 (carbonic anhydrase 9): biochemical pActivity 7.24
- STS (steroid sulfatase): biochemical pActivity 7.75
